Organism: Homo sapiens
Source: Probes & Drugs

Targets (29):
- ADORA1 (adenosine A1 receptor): antagonist; biochemical pActivity 8.46; cellular pActivity 8.36
- ADORA2A (adenosine A2a receptor): antagonist; biochemical pActivity 8.55; cellular pActivity 9.17
- ADORA2B (adenosine A2b receptor): antagonist; biochemical pActivity 7.8; cellular pActivity 7.52
- ADORA3 (adenosine A3 receptor): antagonist; biochemical pActivity 7.45; cellular pActivity 6.96
- CREBBP (CREB binding lysine acetyltransferase): biochemical pActivity 4.95; cellular pActivity 5.1
- CSNK1A1 (casein kinase 1 alpha 1): biochemical pActivity 6.09
- CSNK1D (casein kinase 1 delta): biochemical pActivity 6.62
- CSNK1E (casein kinase 1 epsilon): biochemical pActivity 6.31
- CYP1A2 (cytochrome P450 family 1 subfamily A member 2): biochemical pActivity 7.2
- CYP2C9 (cytochrome P450 family 2 subfamily C member 9): biochemical pActivity 4.5
- CYP2D6 (cytochrome P450 family 2 subfamily D member 6 (gene/pseudogene)): biochemical pActivity 4.9
- CYP3A4 (cytochrome P450 family 3 subfamily A member 4): biochemical pActivity 5.1
- GMNN (geminin DNA replication inhibitor): biochemical pActivity 5.0
- HIF1A (hypoxia inducible factor 1 subunit alpha): biochemical pActivity 5.3
- KDM4E (lysine demethylase 4E): biochemical pActivity 4.8
- LEF: biochemical pActivity 4.9
- LMNA (lamin A/C): biochemical pActivity 5.05
- MAPK1 (mitogen-activated protein kinase 1): biochemical pActivity 5.4
- MAPT (microtubule associated protein tau): biochemical pActivity 4.45
- MTOR (mechanistic target of rapamycin kinase): cellular pActivity 4.83
- PIK3CA (phosphatidylinositol-4,5-bisphosphate 3-kinase catalytic subunit alpha): biochemical pActivity 5.89
- PIK3CB (phosphatidylinositol-4,5-bisphosphate 3-kinase catalytic subunit beta): biochemical pActivity 5.07
- PIK3CD (phosphatidylinositol-4,5-bisphosphate 3-kinase catalytic subunit delta): biochemical pActivity 6.01
- PIK3CG (phosphatidylinositol-4,5-bisphosphate 3-kinase catalytic subunit gamma): biochemical pActivity 6.96
- PMP22 (peripheral myelin protein 22): biochemical pActivity 4.42
- PRKDC (protein kinase, DNA-activated, catalytic subunit): biochemical pActivity 6.85
- PTPN11 (protein tyrosine phosphatase non-receptor type 11): biochemical pActivity 4.45
- RORC (RAR related orphan receptor C): biochemical pActivity 5.65
- THPO (thrombopoietin): biochemical pActivity 4.9

Compound: CGS 15943
